GO term: peripheral nervous system myelin formation
Species: Gallus gallus
Database: Gene Ontology annotations
Description: The process in which the wraps of cell membrane that constitute myelin are laid down around an axon by Schwann cells in the peripheral nervous system.
Identifier: GO:0032290
Synonyms: myelin formation in peripheral nervous system; peripheral nervous system myelin sheath formation
Parent terms: is a myelin assembly; part of myelination in peripheral nervous system
Aspect: biological process
Evidence codes: IBA biological aspect of ancestor

Genes annotated directly (1):
- A0A8V0YVX2: involved in, IBA
